PD138923
Homo sapiens, Probes & Drugs

Targets (4):
- MURD: covalent
- MURE: covalent
- MURB: covalent
- CAVIN4 (caveolae associated protein 4): covalent
